Organism: Sus scrofa
Source: Gene Ontology annotations
Aspect: biological process
Evidence codes: IEA electronic annotation

Genes annotated directly (1):
- GPER1 (G protein-coupled estrogen receptor 1): involved in, IEA

GO term: positive regulation of cardiac vascular smooth muscle cell differentiation
Any process that activates or increases the frequency, rate or extent of cardiac vascular smooth muscle cell differentiation.
Identifier: GO:2000724
Synonyms: positive regulation of heart vascular smooth muscle cell differentiation
Parent terms: is a positive regulation of vascular associated smooth muscle cell differentiation; is a positive regulation of cardiocyte differentiation; is a regulation of cardiac vascular smooth muscle cell differentiation
Regulates: positively regulates cardiac vascular smooth muscle cell differentiation
